Relations of Homo sapiens ANKRD2 in curated interaction databases, through Pathway Commons

ANKRD2 interacts with BRD3 (BioGRID) [PMID 31753913]; FCMR (IntAct/BioGRID) [PMID 20211142]; HBP1 (IntAct/BioGRID) [PMID 20211142]; HOMEZ (BioGRID) [PMID 32296183]; LDB3 (BioGRID) [PMID 24647531]; MAPK6 (IntAct/BioGRID) [PMID 32296183]; MICB (BioGRID) [PMID 33961781]; PML (BioGRID/HPRD) [PMID 15136035]; TCAP (BioGRID/HPRD) [PMID 15136035]; TP53 (BioGRID/HPRD) [PMID 15136035]; TTN (BioGRID/HPRD) [PMID 14583192]; YBX1 (BioGRID/HPRD) [PMID 15136035]; ZBTB3 (IntAct/BioGRID) [PMID 20211142].